Organism: Homo sapiens
Source: Harmonizome dataset GeneRIF Biological Term Annotations
Set type: biological term
Association: gene-biological term associations from literature-supported statements describing functions of genes
Measurement: association by literature curation

Genes (11):
- MIR145 (microRNA 145)
- ANPEP (alanyl aminopeptidase, membrane)
- GIMAP1 (GTPase, IMAP family member 1)
- CDKN1B (cyclin dependent kinase inhibitor 1B)
- IL24 (interleukin 24)
- GIMAP4 (GTPase, IMAP family member 4)
- POU5F1 (POU class 5 homeobox 1)
- STAT3 (signal transducer and activator of transcription 3)
- ABCB1 (ATP binding cassette subfamily B member 1)
- CDKN1A (cyclin dependent kinase inhibitor 1A)
- PTGS2 (prostaglandin-endoperoxide synthase 2)

Set: differentiationinducing
